# sterol binding (GO:0032934)

Organism: Caenorhabditis elegans
Source: WormEnrichr library GO Molecular Function AutoRIF Predicted zscore
Set type: genes predicted for the term from their co-expression with genes already linked to it

Genes (200):
lec-3, C14H10.3, unc-82, F55H12.3, math-3, abts-3, ncs-2, tax-6, clh-1, mfsc-1, kin-29, lin-18, atn-1, ZC190.4, unk-1, T01E8.1, spig-11, C38H2.2, plc-2, nhr-45, tub-2, ctsa-2, soc-2, zyx-1, gpd-3,
gtl-1, ipla-7, fshr-1, T19D12.6, ptr-8, unc-43, alh-8, mlc-1, rig-6, mca-3, gei-1, tdo-2, sma-10, C18B2.5, lev-11, pan-1, egl-15, tyr-6, F46H5.7, M04C3.1, lfe-2, nep-2, cest-26, eat-6, pmt-1,
F49E2.2, haf-9, mct-4, catp-7, Y70G10A.3, nhr-5, kin-1, F07A11.4, Y54F10AM.8, klf-1, F22E12.1, C23H3.2, R07E3.1, kcc-2, fdgt-1, vha-16, lim-9, T23F2.2, acy-3, bar-1, nhl-1, dnbp-1, F32B5.7, srlf-32, vhp-1,
nep-22, Y47G6A.5, hpo-34, saeg-1, gon-2, wdr-62, ptr-21, itx-1, aqp-7, srr-4, Y43E12A.2, got-1.2, pcp-1, mrp-1, eps-8, cpna-1, vha-11, ifb-2, unc-53, fbl-1, tps-1, C33D9.3, ads-1, mxl-3, ncx-2,
tep-1, par-1, nep-17, dct-6, dapk-1, ifo-1, fard-1, plc-1, drh-2, vab-19, nhr-27, ptr-14, hif-1, twk-8, rege-1, nkb-1, gyg-1, pde-6, vha-20, nhr-14, adt-2, klp-4, tpa-1, camt-1, hpd-1,
pat-12, dhcr-24, haf-4, unc-13, hda-4, deb-1, mlk-1, ptr-24, F32B5.6, mbl-1, azin-1, B0303.11, cpz-2, ZK121.2, F28C1.3, ace-2, pde-4, acs-5, acl-7, adah-1, hir-1, cah-3, msi-1, kola-5, gas-1,
lev-10, slo-2, trak-1, K02D10.1, dlk-1, vha-5, ampd-1, alp-1, ets-4, T12D8.9, F46G10.2, gpd-2, snf-3, scav-1, kin-2, unc-49, jph-1, sma-5, vha-15, pes-7, C26D10.6, ceh-18, ncr-1, nkb-3, myrf-1,
dec-7, F21D12.3, egl-44, C34F6.10, smp-2, bcat-1, T19D12.2, glt-1, ifb-1, ZK470.2, mca-2, nhx-4, mop-25.1, egl-8, C37C3.2, nrfl-1, T23E7.2, math-26, hlh-11, maph-1.1, nhx-8, F41C3.2, vha-6, rskn-2, oac-46
